GO term: U2 snRNP
Organism: Mus musculus
Source: Gene Ontology annotations
Aspect: cellular component
Evidence codes: IBA biological aspect of ancestor; IDA direct assay; IEA electronic annotation; ISO sequence orthology; ISS sequence or structural similarity
A ribonucleoprotein complex that contains small nuclear RNA U2, a heptameric ring of Sm proteins, as well as several proteins that are unique to the U2 snRNP, most of which remain associated with the U2 snRNA both while the U2 snRNP is free or assembled into a series of spliceosomal complexes.
Identifier: GO:0005686
Synonyms: snRNP U2
Parent terms: is a spliceosomal snRNP complex

Genes annotated directly (9):
- Phf5a (PHD finger protein 5A): part of, ISS; IBA; IEA; ISO
- Sf3a1 (splicing factor 3a, subunit 1): part of, ISS; IBA; IEA; ISO
- Sf3a2 (splicing factor 3a, subunit 2): part of, IDA PMID:33230114; ISS; IBA; ISO
- Sf3a3 (splicing factor 3a, subunit 3): part of, IDA PMID:33230114; ISS; IBA; IEA; 1 more
- Sf3b1 (splicing factor 3b, subunit 1): part of, IDA PMID:33230114; IBA; IEA; ISO PMID:11252167
- Snrpa1 (small nuclear ribonucleoprotein polypeptide A'): part of, IDA PMID:33230114; IBA
- Snrpb (small nuclear ribonucleoprotein B): part of, IBA; ISO; IEA
- Snrpn (small nuclear ribonucleoprotein N): part of, IBA; ISO
- U2surp (U2 snRNP-associated SURP domain containing): part of, IDA PMID:33230114

Genes annotated directly: part of, IEA (45):
- Gm22073 (predicted gene, 22073)
- Gm22423 (predicted gene, 22423)
- Gm22451 (predicted gene, 22451)
- Gm22958 (predicted gene, 22958)
- Gm22970 (predicted gene, 22970)
- Gm22973 (predicted gene, 22973)
- Gm22984 (predicted gene, 22984)
- Gm23022 (predicted gene, 23022)
- Gm23118 (predicted gene, 23118)
- Gm23206 (predicted gene, 23206)
- Gm23260 (predicted gene, 23260)
- Gm23345 (predicted gene, 23345)
- Gm23517 (predicted gene, 23517)
- Gm23628 (predicted gene, 23628)
- Gm23661 (predicted gene, 23661)
- Gm23744 (predicted gene, 23744)
- Gm23788 (predicted gene, 23788)
- Gm23887 (predicted gene, 23887)
- Gm23907 (predicted gene, 23907)
- Gm24037 (predicted gene, 24037)
- Gm24497 (predicted gene, 24497)
- Gm24623 (predicted gene, 24623)
- Gm24666 (predicted gene, 24666)
- Gm24763 (predicted gene, 24763)
- Gm24764 (predicted gene, 24764)
- Gm24840 (predicted gene, 24840)
- Gm25007 (predicted gene, 25007)
- Gm25052 (predicted gene, 25052)
- Gm25106 (predicted gene, 25106)
- Gm25202 (predicted gene, 25202)
- Gm25259 (predicted gene, 25259)
- Gm25360 (predicted gene, 25360)
- Gm25475 (predicted gene, 25475)
- Gm25560 (predicted gene, 25560)
- Gm25572 (predicted gene, 25572)
- Gm25783 (predicted gene, 25783)
- Gm25813 (predicted gene, 25813)
- Gm25887 (predicted gene, 25887)
- Gm25939 (predicted gene, 25939)
- Gm26020 (predicted gene, 26020)
- Gm26105 (predicted gene, 26105)
- Gm26108 (predicted gene, 26108)
- Gm26256 (predicted gene, 26256)
- Gm26316 (predicted gene, 26316)
- Snrpb2 (U2 small nuclear ribonucleoprotein B)

Genes annotated directly: part of, IBA (11):
Htatsf1, Rbmx2, Sf3b2, Sf3b3, Sf3b4, Sf3b5, Snrpd1, Snrpd2, Snrpd3, Snrpe, Snrpg
